# hereditary spastic paraplegia 4

Organism: Homo sapiens
Source: Alliance of Genome Resources disease annotations
Evidence codes: IAGP association of genotype and phenotype; IEA electronic annotation

A hereditary spastic paraplegia that is characterized by slowly progressive muscle weakness and spasticity and has material basis in mutation in the SPAST gene on chromosome 2p22.

Associated genes (1):
- SPAST (spastin): implicated, IAGP | implicated via orthology, IEA based on Spast (Mmu), spas (Dme)

Identifier: DOID:0110792
Synonyms: autosomal dominant spastic paraplegia 4; autosomal dominant spastic paraplegia type 4; familial spastic paraplegia autosomal dominant 2; FSP2; spastic paraplegia 4; spastic paraplegia type 4
Parent terms: is a autosomal dominant disease; is a hereditary spastic paraplegia
